Gene set: IL2VR(WBbt:0004537)
Species: Caenorhabditis elegans
Database: WormEnrichr library Anatomic Associations WormBase 2018
Set type: genes associated with an anatomical structure

Genes (21):
- ace-3 (Carboxylic ester hydrolase)
- ace-4 (Carboxylic ester hydrolase)
- cha-1 (Choline O-acetyltransferase)
- cho-1 (High-affinity choline transporter 1)
- daf-25 (Dauer abnormal formation protein 25)
- daf-37 (G-protein coupled receptor daf-37)
- daf-38 (G-protein coupled receptor daf-38)
- dop-6 (G-protein coupled receptors family 1 profile domain-containing protein)
- dyf-3 (Clusterin-associated protein 1 homolog)
- efn-2 (Ephrin RBD domain-containing protein)
- gcy-19 (Guanylate cyclase)
- kpc-1 (Furin-like protease kpc-1)
- lgc-53 (Neur_chan_memb domain-containing protein)
- mapk-15 (Mitogen-activated protein kinase 15)
- ncr-1 (NPC intracellular cholesterol transporter 1 homolog 1)
- npr-5 (G-protein coupled receptors family 1 profile domain-containing protein)
- osm-3 (Osmotic avoidance abnormal protein 3)
- pnc-1 (nicotinamidase)
- srab-12 (Serpentine Receptor, class AB (class A-like))
- unc-17 (Vesicular acetylcholine transporter unc-17)
- unc-5 (Netrin receptor unc-5)
